Organism: Homo sapiens
Source: Gene Ontology annotations
Aspect: biological process
Evidence codes: IBA biological aspect of ancestor; IDA direct assay; IEA electronic annotation; IMP mutant phenotype; ISS sequence or structural similarity; TAS traceable author statement

Genes annotated directly (13):
- UCMA (upper zone of growth plate and cartilage matrix associated): involved in, IEA
- ATF4 (activating transcription factor 4): involved in, IDA PMID:15109498; IEA
- DDX5 (DEAD-box helicase 5): involved in, ISS
- REST (RE1 silencing transcription factor): involved in, ISS; IEA
- SNAI2 (snail family transcriptional repressor 2): involved in, IMP PMID:19756381; IMP PMID:21182836
- PTK2 (protein tyrosine kinase 2): involved in, IMP PMID:16927379
- HEMGN (hemogen): involved in, IBA
- NELL1 (neural EGFL like 1): involved in, IBA
- LRP5 (LDL receptor related protein 5): involved in, IEA
- FGFR2 (fibroblast growth factor receptor 2): involved in, TAS PMID:15190072
- PRKACA (protein kinase cAMP-activated catalytic subunit alpha): involved in, IDA PMID:19949837
- GLI1 (GLI family zinc finger 1): involved in, IEA
- SMOC1 (SPARC related modular calcium binding 1): involved in, IMP PMID:20359165

Further genes annotated to more specific terms (121):
- FZD1 (frizzled class receptor 1)
- MIR140 (microRNA 140)
- ACVR2B (activin A receptor type 2B)
- LIMD1 (LIM domain containing 1)
- TAOK3 (TAO kinase 3)
- TENT5A (terminal nucleotidyltransferase 5A)
- SUCO (SUN domain containing ossification factor)
- MIR203A (microRNA 203a)
- SUFU (SUFU negative regulator of hedgehog signaling)
- NOCT (nocturnin)
- MEF2C (myocyte enhancer factor 2C)
- WNT4 (Wnt family member 4)
- MIR21 (microRNA 21)
- TMEM119 (transmembrane protein 119)
- ATRAID
- TP63 (tumor protein p63)
- SKI (SKI proto-oncogene)
- RORB (RAR related orphan receptor B)
- MIR30B (microRNA 30b)
- LTF (lactotransferrin)
- NPPC (natriuretic peptide C)
- CDK6 (cyclin dependent kinase 6)
- PRKD1 (protein kinase D1)
- TMEM53 (transmembrane protein 53)
- IL6ST (interleukin 6 cytokine family signal transducer)
- FFAR4 (free fatty acid receptor 4)
- CCN1 (cellular communication network factor 1)
- MIR214 (microRNA 214)
- TWIST2 (twist family bHLH transcription factor 2)
- TNFAIP6 (TNF alpha induced protein 6)
- PTCH1 (patched 1)
- DLK1 (delta like non-canonical Notch ligand 1)
- TWIST1 (twist family bHLH transcription factor 1)
- HGF (hepatocyte growth factor)
- PRMT3 (protein arginine methyltransferase 3)
- LRP3 (LDL receptor related protein 3)
- ERFE (erythroferrone)
- BMPR1B (bone morphogenetic protein receptor type 1B)
- DDR2 (discoidin domain receptor tyrosine kinase 2)
- SMAD6 (SMAD family member 6)
- SOX9 (SRY-box transcription factor 9)
- CNR2 (cannabinoid receptor 2)
- MIR20B (microRNA 20b)
- MIR17 (microRNA 17)
- CRIM1 (cysteine rich transmembrane BMP regulator 1)
- MIR24-1 (microRNA 24-1)
- MIR18A (microRNA 18a)
- MIR548D1 (microRNA 548d-1)
- MIR200C (microRNA 200c)
- BMP6 (bone morphogenetic protein 6)
- BMPR1A (bone morphogenetic protein receptor type 1A)
- CTNNBIP1 (catenin beta interacting protein 1)
- RIOX1 (ribosomal oxygenase 1)
- YAP1 (Yes1 associated transcriptional regulator)
- MIR20A (microRNA 20a)
- BMP4 (bone morphogenetic protein 4)
- MIR125B1 (microRNA 125b-1)
- MIR205 (microRNA 205)
- MIR3648-1 (microRNA 3648-1)
- BMPR2 (bone morphogenetic protein receptor type 2)
- GDF10
- PPARG (peroxisome proliferator activated receptor gamma)
- NPNT (nephronectin)
- MIR93 (microRNA 93)
- MIR320A (microRNA 320a)
- SMURF1 (SMAD specific E3 ubiquitin protein ligase 1)
- TRPM4 (transient receptor potential cation channel subfamily M member 4)
- IL6R (interleukin 6 receptor)
- SMAD5 (SMAD family member 5)
- MIR29B1 (microRNA 29b-1)
- OXTR (oxytocin receptor)
- SEMA4D (semaphorin 4D)
- PPP3CA (protein phosphatase 3 catalytic subunit alpha)
- MIR106A (microRNA 106a)
- ACVR1 (activin A receptor type 1)
- MIR100 (microRNA 100)
- DNAI3 (dynein axonemal intermediate chain 3)
- TNF (tumor necrosis factor)
- RANBP3L (RAN binding protein 3 like)
- IGF1 (insulin like growth factor 1)
- MIR98 (microRNA 98)
- FBN2 (fibrillin 2)
- NBR1 (NBR1 autophagy cargo receptor)
- FBXO5 (F-box protein 5)
- WNT7B (Wnt family member 7B)
- MIR210 (microRNA 210)
- ACVR2A (activin A receptor type 2A)
- MIR208A (microRNA 208a)
- CHRD (chordin)
- CCN4 (cellular communication network factor 4)
- VEGFC (vascular endothelial growth factor C)
- TMEM64 (transmembrane protein 64)
- IFITM1 (interferon induced transmembrane protein 1)
- BMP7 (bone morphogenetic protein 7)
- IPO7 (importin 7)
- KCNQ1OT1 (KCNQ1 opposite strand/antisense transcript 1)
- WNT3 (Wnt family member 3)
- MIR27A (microRNA 27a)
- IL6 (interleukin 6)
- MIR138-1 (microRNA 138-1)
- ILK (integrin linked kinase)
- MEN1 (menin 1)
- PTEN (phosphatase and tensin homolog)
- SOX11 (SRY-box transcription factor 11)
- WWTR1 (WW domain containing transcription regulator 1)
- FERMT2 (FERM domain containing kindlin 2)
- GDPD2 (glycerophosphodiester phosphodiesterase domain containing 2)
- BAMBI (BMP and activin membrane bound inhibitor)
- MIR675 (microRNA 675)
- NOTCH1 (notch receptor 1)
- AREG (amphiregulin)
- ZHX3 (zinc fingers and homeoboxes 3)
- SCUBE3 (signal peptide, CUB domain and EGF like domain containing 3)
- FGF23 (fibroblast growth factor 23)
- GSK3B (glycogen synthase kinase 3 beta)
- MIR9-1 (microRNA 9-1)
- HDAC7 (histone deacetylase 7)
- CITED1 (Cbp/p300 interacting transactivator with ED-rich tail 1)
- GREM1 (gremlin 1, DAN family BMP antagonist)
- NOG (noggin)
- RUNX2 (RUNX family transcription factor 2)

GO term: regulation of osteoblast differentiation
Any process that modulates the frequency, rate or extent of osteoblast differentiation.
Identifier: GO:0045667
Parent terms: is a regulation of cell differentiation
Regulates: regulates osteoblast differentiation
Child terms with annotated genes: negative regulation of osteoblast differentiation (58); positive regulation of osteoblast differentiation (66)
